Organism: Schizosaccharomyces pombe
Source: Gene Ontology annotations
Aspect: molecular function
Evidence codes: IBA biological aspect of ancestor; IMP mutant phenotype

Genes annotated directly (2):
- avt3: enables, IMP PMID:26083598
- avt5: enables, IMP PMID:20388511; IBA

GO term: L-histidine transmembrane transporter activity
Enables the transfer of L-histidine from one side of a membrane to the other. L-histidine is 2-amino-3-(1H-imidazol-4-yl)propanoic acid.
Identifier: GO:0005290
Parent terms: is a aromatic amino acid transmembrane transporter activity; is a basic amino acid transmembrane transporter activity; is a L-amino acid transmembrane transporter activity; is a azole transmembrane transporter activity
